Organism: Homo sapiens
Source: Enrichr library Rummagene signatures
Set type: gene sets mined from supplementary tables of open-access papers
Resource: https://rummagene.com/

Labelled down (753):
ABCC10, ABCE1, ABHD14A, ACAD10, ACAD9, ACAT1, ACKR3, ACP2, ACRBP, ACSL1, ACSL5, ACTA2, ACTB, ACTG2, ADAM22, ADGRA2, ADGRL1, ADH1A, ADH1B, ADH1C, ADRB3, AEBP1, AGR2, AHCTF1, AHCY,
AKAP12, AKAP8, ALDH1A1, ALPL, AMPD2, AMZ2, ANAPC5, ANGEL2, ANKRD24, ANTXR1, ANXA2, ANXA2P2, AP1G2, AP3M1, APBB2, APEX1, APOD, APOE, APRT, AQP5, ARCN1, ARHGAP12, ARHGAP8, ARHGEF12, ARHGEF25,
ARID2, ART3, ASF1A, ASH1L, ASS1, ATG13, ATP11B, ATP2A2, ATP5F1C, ATP5MC2, AXIN2, AZGP1, B3GALNT2, B4GALT4, BACE1, BAZ1B, BCKDK, BCLAF1, BET1, BMP1, BMPR1B, BTBD1, C1QBP, CACFD1, CALD1,
CAMK1D, CAMK2G, CAMKK2, CAPZB, CARM1, CAV1, CAV2, CAVIN2, CBS, CBX3, CCND1, CCND2, CCT3, CD200, CD248, CDC123, CDC16, CDC37L1, CDH11, CDH16, CDK16, CDK5RAP3, CEBPA, CELA2A, CELA2B,
CFL1, CGGBP1, CHRAC1, CLDN10, CNBP, CNN1, CNN2, CNOT6L, CNPPD1, CNPY3, COL14A1, COL17A1, COL18A1, COL1A2, COL25A1, COL4A1, COL4A5, COL5A1, COL6A1, COL6A2, COL6A3, COPA, COPG2, COQ8A, COX4I1,
COX7A2L, CPD, CPSF3, CRYZL1, CSDC2, CSF1R, CSN1S1, CTAGE1, CTAGE15, CTAGE4, CTAGE6, CTAGE8, CTAGE9, CTDSP2, CXCL12, CYP2F1, CYP2F2P, CYTH3, DACT1, DAPK1, DCN, DCTN1, DDIT4L, DDX17, DEK,
DERL1, DERL3, DGKA, DHRS7, DHX8, DMPK, DNAJA2, DNAJA3, DPYSL3, DST, DUSP7, ECI1, ECI2, EEF1G, EFEMP1, EFEMP2, EFS, EGF, EIF3D, EIF3E, EIF3F, EIF3I, EIF4E3, EIF4EBP1, EIF4H,
EIF5A, EIF5AL1, ELF2, ELOVL2, ELP2, EMC2, EPB41, EPB41L2, EPN2, ERLIN1, ESR2, ETFB, EXT2, FADS1, FAF1, FAH, FBXO32, FCN1, FCN2, FDXR, FERMT2, FGF1, FHL1, FKBP11, FKBP1A,
FKBP1C, FKBP9, FLNA, FMC1, FMC1-LUC7L2, FMO2, FMO5, FMOD, FNBP1, FNTA, FOXP1, FPGS, FRAT2, FST, FURIN, FXYD1, G3BP2, G6PC2, GALNT1, GART, GAS1, GAS6, GATAD2B, GCAT, GDPD3,
GFRA1, GFUS, GGT1, GGT2P, GGT3P, GGTLC1, GGTLC2, GGTLC3, GHR, GID4, GJA1, GKAP1, GLG1, GLUD1, GLUD2, GNA12, GNA14, GNAT2, GNG11, GNMT, GOLM1, GPATCH1, GPM6B, GPR21, GPRASP1,
GRB10, GRHL1, GRHL2, GSN, GTF2I, H2AZ2, HADH, HARS2, HDLBP, HEXB, HEXIM1, HIBADH, HINT1, HM13, HMGCS2, HNRNPA1, HNRNPA1L2, HNRNPA1L3, HNRNPA3, HNRNPDL, HRC, HSD17B12, HSD3B7, HSPB1, HTATSF1,
HTRA1, HYCC1, IARS1, IBSP, ICA1, ICE1, IDE, IFFO1, IFT140, IGF1, IGFBP2, IGFBP4, IGFBP5, IGFBP6, IGFBP7, IL17RC, IL17RE, IL1RAP, IL4I1, IMMP1L, IMP3, IMPDH1, ING1, INMT, IRS1,
ISCA1, ISCU, ISL1, ISLR, ITGA6, ITGBL1, ITPR1, JTB, KAT7, KCMF1, KCNAB3, KCNK1, KCNK3, KCNN4, KCTD12, KDELR2, KDELR3, KIF1B, KITLG, KLF9, KRT15, KRT5, KRTCAP2, L2HGDH, LAMA2,
LAMA4, LAMC1, LANCL2, LAP3, LARP1B, LDHB, LGR5, LIMD1, LMAN1, LMCD1, LTBP4, LTK, LUC7L, LUC7L2, LYPLA2, LZTS2, MAF1, MAGED1, MAN1A1, MAP4K3, MAPK13, MARVELD1, MAT2A, MATN2, MATR3,
MBNL1, MBTD1, MCTS1, MED9, MEF2A, MEPE, MERTK, MFAP4, MFSD1, MGAT2, MIA, MIA2, MINDY1, MKRN1, MKRN4P, MLXIP, MLXIPL, MMD, MMP2, MOB1A, MOGS, MORF4L1, MPDZ, MPL, MRFAP1,
MRFAP1L1, MRPL39, MRPS31, MSL2, MSRB1, MTHFD1, MTHFD2, MTX1, MYH1, MYH11, MYL9, MYLIP, MYLK, MYOC, NADK, NAPA, NAPG, NARS1, NCOA1, NCOR2, NDN, NDUFA12, NDUFA7, NDUFB11, NDUFV2,
NELFB, NEXN, NFAT5, NFIX, NHERF2, NID1, NISCH, NKTR, NKX3-1, NME1-NME2, NME2, NME2P1, NMNAT3, NOA1, NOL7, NOP53, NOTCH1, NPEPL1, NPM3, NR1D2, NR3C1, NRBP2, NUDT4, NUP88, ODF2,
ODR4, OGN, OLFM1, OS9, OSBP, OSBPL1A, P2RX1, PA2G4, PADI3, PAFAH1B1, PAK1IP1, PAPSS2, PARD6G, PCBP4, PCCA, PDCD4, PDGFA, PDHB, PDIA5, PDIA6, PENK, PEX14, PHF1, PHGDH, PI16,
PIGQ, PIK3C2G, PITPNM1, PJA2, PKD2, PKP1, PLA2G4A, PLCB4, PLD1, PLEK2, PLN, PLP2, PLPP3, PLTP, POLD2, POLI, POLR3E, POMGNT1, POP5, POU2F1, PPP1R3C, PPP2CA, PPP2R1A, PPP2R2D, PPP3CA,
PPP6C, PPP6R3, PREB, PRELP, PRKCB, PRNP, PRODH, PROM1, PROM2, PRRT1, PRSS23, PSAP, PSMA6, PSRC1, PTCH1, PTGR3, PTMA, PTOV1, PTTG1IP, PUM2, PURB, PXN, PYGM, QDPR, QKI,
R3HDM1, RAB14, RAB29, RABGAP1L, RACK1, RAD50, RAMP1, RAMP2, RAP1A, RARS2, RBBP7, RBL2, RBM26, RBM5, RBP1, RBPJ, RCL1, REEP5, REV3L, RFFL, RHBDD3, RHEB, RNPEPL1, ROCK1, RORA,
RORC, RPGRIP1, RPL10A, RPL13, RPL15, RPL17, RPL18, RPL22, RPL23, RPL26, RPL26L1, RPL27, RPL28, RPL29, RPL31, RPL35A, RPL36A, RPL36AL, RPL37A, RPL37AP8, RPL4, RPL5, RPL6, RPL7, RPL7A,
RPL8, RPS10, RPS13, RPS14, RPS16, RPS17, RPS18, RPS2, RPS21, RPS24, RPS29, RPS3, RPS5, RPS6, RPS6KB2, RPS7, RPS8, RPSA, RPSA2, RTKN, RTRAF, S100A1, S1PR3, SACM1L, SAR1A,
SASH1, SCAF11, SCARB1, SCCPDH, SCP2, SDHB, SEC11A, SEC16A, SEC24C, SEC24D, SEC31A, SEC61A1, SEC61B, SEC61G, SEC62, SELENOP, SELENOS, SEPHS2, SERP1, SERPING1, SET, SETSIP, SFRP2, SH3BGR, SH3BGRL,
SHMT1, SIRT3, SKIC8, SLC18A1, SLC19A1, SLC1A5, SLC22A1, SLC25A29, SLC25A3, SLC25A4, SLC37A4, SLC3A1, SLC41A1, SLC4A4, SLC50A1, SLC5A3, SLC7A5, SLC7A6, SLCO3A1, SMARCD3, SMC1A, SMO, SMOC2, SMYD1, SNAP47,
SNRNP27, SOD1, SORT1, SP1, SPARC, SPARCL1, SPCS1, SPCS3, SPOCK2, SPRED1, SRP54, SRP68, SRPRA, SRRM2, SRSF11, SSR2, SSR3, STAB1, STAG2, STARD7, STC1, STX17, STX18, STX5, SUB1,
SULT1E1, SUMO1, SUMO2, SUN2, SUSD2, SVIL, TACR3, TAF10, TAGLN, TAP1, TBCE, TBL1X, TBL1Y, TCEA1, TCF21, TCF4, TCF7L1, TESK2, TFAP2A, TGFB2, TGM2, THAP11, THYN1, TIMM17B, TINAGL1,
TLE1, TLN1, TM2D2, TM9SF2, TMA7, TMA7B, TMED10, TMED9, TMEM165, TMEM176A, TMEM176B, TMEM184C, TMEM230, TMEM234, TMEM39A, TMSB10, TNS1, TP63, TPD52, TPD52L2, TPM2, TPR, TPRG1L, TPST1, TPST2,
TRAM1, TRIM2, TRIM28, TRIM33, TRIM37, TRIM39, TRIM44, TRIOBP, TSLIG3A, TSPAN2, TSPAN4, TSPYL4, TTF1, TTI1, TTI2, TUBA1A, TULP3, TXLNG, U2AF2, UBB, UBE2D3, UBQLN1, UBR5, UBR7, UFC1,
UQCRB, URI1, USE1, USO1, VAPB, VBP1, VCAN, VDAC1, VEGFD, WDFY2, WDR77, WEE1, WNK4, WNT8B, WWOX, XBP1, XRN1, YIF1A, YIPF2, ZFYVE21, ZNF112, ZNF148, ZNF274, ZNF275, ZNF277,
ZNF385A, ZNF672, ZRANB2

Set: PMC2263127-pone.0001816.s001.xls-Akt Down Majumder-Symbol
Study: PMC2263127
